# CCT3

Organism: Homo sapiens
Source: Harmonizome dataset Hub Proteins Protein-Protein Interactions
Set type: hub protein
Association: protein-hub protein associations from aggregated protein-protein interaction data
Measurement: association by data aggregation

chaperonin containing TCP1, subunit 3 (gamma). The protein encoded by this gene is a molecular chaperone that is a member of the chaperonin containing TCP1 complex (CCT), also known as the TCP1 ring complex (TRiC). This complex consists of two identical stacked rings, each containing eight different proteins. Unfolded polypeptides enter the central cavity of the complex and are folded in an ATP-dependent manner. The complex folds various proteins, including actin and tubulin. Alternate transcriptional splice variants have been characterized for this gene. In addition, a pseudogene of this gene has been found on chromosome 8. [provided by RefSeq, Aug 2010] (NCBI Entrez Gene Database, 7203)

Genes (120):
STRN4, HNRNPA0, RPN2, MAP3K11, PSMC1, MORF4, DPH1, CDC20, EXOSC2, MAP3K1, YWHAZ, GABARAPL1, SARNP, TAF5, RPS7, MRPS5, EAF1, CCT3, PPP2CB, FBXW7, PPP4C, MED29, YWHAB, CCT2, PDCD5,
WDR77, PLP2, MED7, WDR26, DCP2, TPI1, CDC73, CCT5, LYRM4, ATG16L1, ATP6V1B1, RTN2, MTREX, CUL3, FANCA, PPP2CA, PRPF8, RAD17, PEX7, VPS72, SCARA3, NABP1, COP1, WDR46, TRIM21,
OSGEP, EIF3B, SFI1, TRAF3IP3, CDH1, TCP1, ELP1, RTF1, PGK1, ENO1, STK24, MAPK6, IGBP1, PAFAH1B2, NGDN, KIN, SRP68, TAF11, CCL1, CDK9, VHL, RYBP, RABAC1, DIAPH3, CCT6A,
DHX8, AICDA, CCT7, ECPAS, PDCD11, SLC2A4, MAP1LC3B, USP7, JAG2, MAPK13, MOB4, CTTNBP2, CCT4, EIF2B2, SPSB1, RPN1, STRN, SNW1, XRCC6, MCM2, STRN3, LSM1, MAP3K3, ENO2, DNAJB1,
UTS2R, NSMCE3, SRSF5, ZNRD2, GABARAPL2, KAT2A, NR0B2, NFKB2, PWP1, HSPBP1, HSPA8, PPP2R2C, MED9, MYC, RAF1, TBK1, MPHOSPH10, PDCL3, ACTB, ARHGAP4

Link: http://www.ncbi.nlm.nih.gov/gene/7203
